Gene list: genitalia development (GO:0048806)
Species: Caenorhabditis elegans
Database: WormEnrichr library GO Biological Process 2018
Set type: genes annotated to a Gene Ontology biological process

Genes (19):
alg-1 ani-1 bar-1 blmp-1 cdk-4 cyd-1 evl-20 let-23 let-767 lin-17 lin-18 lin-3 lin-53 mep-1 sem-5 smg-1 smg-4 swsn-1 xnp-1
